Relations of Homo sapiens EEF2 in curated interaction databases, through Pathway Commons

EEF2 interacts with AAR2 (BioGRID) [PMID 28515276]; AARS1 (HPRD) [PMID 16263121]; ABCC3 (BioGRID) [PMID 26344197]; ABCD3 (BioGRID) [PMID 26344197]; ACE2 (BioGRID) [PMID 36057605, 36584595]; ACTC1 (BioGRID) [PMID 30890647]; ACTG1 (HPRD) [PMID 16263121]; ACTN1 (HPRD) [PMID 16263121]; ADRB2 (BioGRID) [PMID 23798571]; ADSS2 (BioGRID) [PMID 27684187]; AGPS (BioGRID) [PMID 31536960]; AGR2 (BioGRID) [PMID 30575818]; AGRN (BioGRID) [PMID 29872149]; AHCY (IntAct) [PMID 28877994]; AHNAK (BioGRID) [PMID 26344197, 35831314]; AIMP2 (BioGRID) [PMID 35546148]; AKTIP (BioGRID) [PMID 27512140]; ALDOA (HPRD) [PMID 16263121]; ANKRD55 (BioGRID) [PMID 31620119]; ANLN (BioGRID) [PMID 31586073]; ANTXR1 (BioGRID) [PMID 34285210]; APEX1 (IntAct) [PMID 20808282]; APOE (BioGRID) [PMID 31536960]; AR (BioGRID) [PMID 32814769]; ARAF (IntAct/BioGRID) [PMID 25852190].
EEF2 interacts with ARHGAP24 (BioGRID) [PMID 36168627]; ARIH2 (BioGRID) [PMID 31253590]; ARL10 (BioGRID) [PMID 35844135]; ARMC5 (BioGRID) [PMID 35687106]; ARPC2 (BioGRID) [PMID 26344197]; ARRB2 (IntAct/BioGRID) [PMID 17620599]; ASPH (BioGRID) [PMID 31536960]; ASXL1 (BioGRID) [PMID 36180891]; ASXL2 (BioGRID) [PMID 36180891]; ATF1 (BioGRID) [PMID 25192599]; ATF2 (IntAct/BioGRID) [PMID 22304920]; ATG16L1 (BioGRID) [PMID 30196744]; ATIC (BioGRID) [PMID 26344197]; ATP1A1 (BioGRID) [PMID 35681168]; ATP1B3 (BioGRID) [PMID 26344197]; ATP5F1B (BioGRID) [PMID 31536960]; ATP6V1A (BioGRID) [PMID 31536960]; ATP6V1B2 (BioGRID) [PMID 31536960]; ATP6V1H (BioGRID) [PMID 22939629]; ATXN3 (BioGRID) [PMID 30455355]; AURKA (BioGRID) [PMID 26344197]; BAG5 (BioGRID) [PMID 32850835]; BAP1 (BioGRID) [PMID 34591877, 35446349]; BCKDHA (BioGRID) [PMID 31536960]; BGLT3 (BioGRID) [PMID 32347575].
EEF2 interacts with BIN1 (BioGRID) [PMID 31815296]; BIRC3 (BioGRID) [PMID 30948266]; BLK (IntAct/BioGRID) [PMID 25852190]; BMI1 (IntAct) [PMID 34316702]; BRCA1 (BioGRID) [PMID 26831064]; BRD4 (BioGRID) [PMID 31239290, 32416067]; BRD7 (BioGRID) [PMID 30940648]; BTF3 (BioGRID) [PMID 33644029]; BUB1B (IntAct/BioGRID) [PMID 25852190]; BZW1 (BioGRID) [PMID 22863883]; CACYBP (BioGRID) [PMID 35831314]; CALCOCO2 (BioGRID) [PMID 33545068]; CALR (BioGRID) [PMID 26344197]; CAND1 (IntAct/BioGRID) [PMID 21145461]; CANX (BioGRID) [PMID 31536960]; CAP1 (BioGRID) [PMID 35831314]; CAPN1 (BioGRID) [PMID 22863883]; CAPZB (BioGRID) [PMID 35271311]; CASK (BioGRID) [PMID 25852190]; CASP3 (BioGRID) [PMID 26344197]; CASP7 (BioGRID) [PMID 22863883]; CCT2 (BioGRID) [PMID 23190606]; CDC34 (BioGRID) [PMID 29564676]; CDC37 (BioGRID) [PMID 16611982]; CDC73 (BioGRID) [PMID 27462432].
EEF2 interacts with CDH1 (BioGRID) [PMID 25468996]; CDK13 (IntAct/BioGRID) [PMID 25852190]; CDK18 (IntAct/BioGRID) [PMID 23602568]; CDK2 (BioGRID) [PMID 21319273]; CDK20 (IntAct/BioGRID) [PMID 23602568]; CDK5RAP2 (IntAct) [PMID 35709258]; CDK7 (BioGRID) [PMID 36042349]; CDKN2A (IntAct/BioGRID) [PMID 17955473]; CEP63 (IntAct) [PMID 35709258]; CFTR (IntAct/BioGRID) [PMID 26618866, 29924966, 36012204]; CHMP4C (BioGRID) [PMID 31586073]; CIC (BioGRID) [PMID 29844126]; CIT (BioGRID) [PMID 31586073]; CKB (BioGRID) [PMID 22863883]; CLTC (BioGRID) [PMID 35831314]; CNDP2 (BioGRID) [PMID 35831314]; COPE (BioGRID) [PMID 27684187]; COPS5 (IntAct/BioGRID) [PMID 21145461]; COPS6 (IntAct/BioGRID) [PMID 21145461]; CPEB2 (BioGRID) [PMID 22157746]; CREBBP (BioGRID) [PMID 32238831]; CRY1 (BioGRID) [PMID 25756610]; CRY2 (BioGRID) [PMID 25756610]; CSE1L (BioGRID) [PMID 26344197]; CSNK2A1 (BioGRID) [PMID 30855574].
EEF2 interacts with CSNK2A2 (BioGRID) [PMID 35271311]; CSPG4 (BioGRID) [PMID 30131676]; CTCF (BioGRID) [PMID 35271311]; CTNNB1 (BioGRID) [PMID 27684187]; CTTN (IntAct) [PMID 28877994]; CUL1 (IntAct/BioGRID) [PMID 21145461]; CUL3 (IntAct/BioGRID) [PMID 21145461, 35563538]; CUL4B (IntAct/BioGRID) [PMID 21145461, 34026424]; CUL5 (IntAct/BioGRID) [PMID 21145461]; CYC1 (BioGRID) [PMID 31536960]; CYLD (BioGRID) [PMID 27591049]; CYTOR (BioGRID) [PMID 33282727]; DAPK1 (IntAct/BioGRID) [PMID 25852190]; DCPS (BioGRID) [PMID 29478914]; DDI2 (BioGRID) [PMID 27114451]; DDRGK1 (BioGRID) [PMID 32807901]; DDX5 (BioGRID) [PMID 22939629]; DEFA1 (IntAct/BioGRID) [PMID 28514442, 33961781]; DEFA1B (IntAct/BioGRID) [PMID 28514442, 33961781]; DISC1 (IntAct/BioGRID) [PMID 17043677, 31413325]; DLD (IntAct/BioGRID) [PMID 29128334]; DLST (IntAct/BioGRID) [PMID 29128334]; DNM1L (IntAct/BioGRID) [PMID 29128334]; DPH1 (BioGRID) [PMID 26344197]; DPH2 (BioGRID) [PMID 26344197].
EEF2 interacts with DSCAM (IntAct) [PMID 35914814]; DSP (BioGRID) [PMID 35831314]; DTX3 (BioGRID) [PMID 33403043]; DUX4 (IntAct/BioGRID) [PMID 26816005]; DVL2 (BioGRID) [PMID 36398662]; EEF1A1 (IntAct/BioGRID) [PMID 20808282, 22939629, 26344197, 35831314]; EEF1A2 (BioGRID) [PMID 26344197]; EEF2K (BioGRID/HPRD) [PMID 8386634, 22669845]; EEF2KMT (IntAct/BioGRID) [PMID 23349634, 25231979, 26186194, 28514442]; EFTUD2 (BioGRID) [PMID 28515276]; EGLN3 (BioGRID) [PMID 26972000]; EHMT2 (IntAct) [PMID 26028330]; EIF3H (HPRD) [PMID 16263121]; EIF3M (HPRD) [PMID 16263121]; EIF4A1 (BioGRID) [PMID 22939629]; EIF4A3 (IntAct) [PMID 20371770]; EIF4B (BioGRID) [PMID 35831314]; EIF4H (BioGRID) [PMID 22863883]; EMC2 (BioGRID) [PMID 31536960]; EMC4 (BioGRID) [PMID 31536960]; EMC8 (BioGRID) [PMID 31536960]; ENO1 (BioGRID) [PMID 26344197]; EP300 (IntAct/BioGRID) [PMID 20808282, 33742100]; EPHA2 (BioGRID) [PMID 22939629]; ERLIN2 (BioGRID) [PMID 22939629].
EEF2 interacts with ESR1 (BioGRID) [PMID 20348541]; EZH2 (BioGRID) [PMID 36517590]; FAF1 (BioGRID) [PMID 28443643]; FANCD2 (BioGRID) [PMID 31180492]; FARSA (BioGRID) [PMID 22939629]; FASN (HPRD) [PMID 16263121]; FBP1 (BioGRID) [PMID 32041737]; FBXO25 (BioGRID) [PMID 20473970]; FBXO34 (BioGRID) [PMID 36285453]; FBXO9 (IntAct/BioGRID) [PMID 28514442, 33961781]; FBXW7 (BioGRID) [PMID 33658012]; FLNA (BioGRID/HPRD) [PMID 16263121, 35831314]; FLOT2 (BioGRID) [PMID 22939629]; FMR1 (IntAct) [PMID 32525608]; FN1 (IntAct/BioGRID) [PMID 19738201]; FNDC3A (BioGRID) [PMID 32963011]; FOLR1 (BioGRID) [PMID 34185411]; FOXK1 (BioGRID) [PMID 35831314]; FTO (BioGRID) [PMID 22863883]; FUS (BioGRID) [PMID 25192599]; FYN (IntAct/BioGRID) [PMID 31980649]; FZR1 (BioGRID) [PMID 33306668]; GABARAP (IntAct) [PMID 20562859]; GABARAPL1 (IntAct) [PMID 20562859]; GABARAPL2 (IntAct) [PMID 20562859].
EEF2 interacts with GALE (BioGRID) [PMID 27684187]; GAN (BioGRID) [PMID 26460568]; GAPDH (BioGRID/HPRD) [PMID 16263121, 35831314]; GART (BioGRID) [PMID 35831314]; GGCT (BioGRID) [PMID 35831314]; GINS2 (BioGRID) [PMID 22863883]; GLDC (BioGRID) [PMID 34244482]; GNAI2 (HPRD) [PMID 16263121]; GRB2 (IntAct/BioGRID) [PMID 12577067, 31980649]; GRK5 (BioGRID) [PMID 22952844]; GRWD1 (BioGRID) [PMID 29991511]; GSK3B (BioGRID) [PMID 30711629]; GSPT1 (BioGRID) [PMID 26344197]; GSR (BioGRID) [PMID 22863883]; GSTM3 (BioGRID) [PMID 35831314]; HADHA (BioGRID) [PMID 31536960]; HCFC1 (BioGRID) [PMID 26344197]; HDAC2 (BioGRID) [PMID 30737378]; HDAC6 (BioGRID) [PMID 26643866, 35676659]; HDGF (BioGRID) [PMID 21907836]; HECTD1 (BioGRID) [PMID 33711283]; HEXIM1 (BioGRID) [PMID 29845934]; HIPK4 (IntAct/BioGRID) [PMID 23602568]; HMGB1 (BioGRID) [PMID 36585612]; HMOX2 (BioGRID) [PMID 31536960].
EEF2 interacts with HNRNPA0 (BioGRID) [PMID 22939629, 35831314]; HNRNPA1 (BioGRID) [PMID 25324306]; HNRNPA2B1 (BioGRID) [PMID 35831314]; HNRNPA3 (BioGRID) [PMID 22939629, 35831314]; HNRNPD (BioGRID) [PMID 15231747]; HNRNPDL (BioGRID) [PMID 22939629]; HNRNPH1 (BioGRID) [PMID 22939629, 26760575]; HNRNPL (BioGRID) [PMID 22939629, 35831314]; HNRNPM (BioGRID) [PMID 35831314]; HNRNPR (IntAct) [PMID 20808282]; HSD17B10 (IntAct/BioGRID) [PMID 26344197, 29128334]; HSD17B4 (BioGRID) [PMID 26344197]; HSF1 (BioGRID) [PMID 36339263]; HSP90AA1 (BioGRID) [PMID 16263121]; HSP90AB1 (IntAct/BioGRID/HPRD) [PMID 16263121]; HSPA1A (IntAct/BioGRID/HPRD) [PMID 16263121, 20808282, 32687490, 33961781, 35831314]; HSPA1B (IntAct/BioGRID/HPRD) [PMID 16263121, 20808282, 32687490, 33961781, 35831314]; HSPA6 (BioGRID) [PMID 35831314]; HSPA7 (BioGRID) [PMID 32687490, 33961781, 35831314]; HSPA8 (BioGRID) [PMID 22939629, 32687490, 35831314]; HSPA9 (BioGRID) [PMID 35831314]; HSPB1 (BioGRID) [PMID 35831314]; HSPB2 (IntAct) [PMID 26465331]; HSPD1 (BioGRID) [PMID 22939629, 35831314]; HSPH1 (HPRD) [PMID 16263121].
EEF2 interacts with HTT (IntAct) [PMID 32814053]; HUWE1 (BioGRID) [PMID 25147182]; HYOU1 (BioGRID) [PMID 35831314]; IARS2 (HPRD) [PMID 16263121]; IFI16 (BioGRID) [PMID 31665637]; IFT88 (IntAct) [PMID 27173435]; IGF1R (BioGRID) [PMID 27684187]; ILF2 (IntAct) [PMID 20808282]; ILF3 (IntAct) [PMID 20808282]; INSIG1 (BioGRID) [PMID 32322062]; IPO4 (BioGRID) [PMID 26344197]; IRAK1 (IntAct/BioGRID) [PMID 25852190]; ISG15 (BioGRID) [PMID 16009940, 33024031]; ISYNA1 (BioGRID) [PMID 26344197]; ITFG1 (BioGRID) [PMID 25437307]; ITGA4 (BioGRID) [PMID 22623428]; JUN (IntAct) [PMID 25609649]; JUP (BioGRID) [PMID 27684187]; KAT6A (BioGRID) [PMID 36180891]; KCTD9 (BioGRID) [PMID 36055981]; KDM4C (BioGRID) [PMID 33558705]; KEAP1 (BioGRID) [PMID 28416489]; KIF14 (BioGRID) [PMID 31586073]; KIF20A (BioGRID) [PMID 31586073]; KIF23 (BioGRID) [PMID 31586073].
EEF2 interacts with KRAS (BioGRID) [PMID 27684187]; KRT17 (BioGRID) [PMID 29859926]; L1TD1 (IntAct) [PMID 25702638]; LARP7 (BioGRID) [PMID 29845934]; LARS1 (BioGRID) [PMID 35831314]; LCK (IntAct/BioGRID) [PMID 31980649]; LCOR (IntAct) [PMID 35914814]; LDHA (HPRD) [PMID 16263121]; LGALS9 (BioGRID) [PMID 31995728]; LGR4 (BioGRID) [PMID 24639526]; LHPP (BioGRID) [PMID 33948363]; LIMK2 (IntAct/BioGRID) [PMID 25852190]; LINC01554 (BioGRID) [PMID 30809309]; LONP1 (BioGRID) [PMID 31536960]; LRRC59 (BioGRID) [PMID 31536960]; LRRK2 (IntAct) [PMID 24725412, 31046837]; MAGEL2 (BioGRID) [PMID 34265304]; MAGOH (IntAct) [PMID 20371770]; MAP1B (BioGRID) [PMID 35777956]; MAP1LC3A (IntAct) [PMID 20562859]; MAP1LC3B (IntAct/BioGRID) [PMID 20562859, 33545068]; MAP2K2 (IntAct/BioGRID) [PMID 32707033]; MAP3K7 (IntAct/BioGRID) [PMID 32707033]; MAPK13 (IntAct) [PMID 19135240]; MAPK14 (IntAct/BioGRID) [PMID 23602568, 31980649].
EEF2 interacts with MAPKAPK3 (HPRD) [PMID 12171600]; MAPT (IntAct) [PMID 26269332, 35063084]; MAT2A (BioGRID) [PMID 22863883]; MAX (IntAct) [PMID 20195357]; MCM2 (IntAct/BioGRID) [PMID 20808282, 25963833]; MCM3 (IntAct) [PMID 20808282]; MCM4 (IntAct) [PMID 20808282]; MCM5 (IntAct) [PMID 20808282]; MCM6 (IntAct) [PMID 20808282]; MCM7 (IntAct) [PMID 20808282]; MDH1 (HPRD) [PMID 16263121]; MDM2 (BioGRID) [PMID 24798327]; MEPCE (BioGRID) [PMID 29845934]; METTL14 (IntAct/BioGRID) [PMID 29507755]; METTL3 (IntAct/BioGRID) [PMID 29507755]; MGST1 (BioGRID) [PMID 31536960]; MLH1 (IntAct/BioGRID) [PMID 20706999]; MLLT3 (BioGRID) [PMID 20431927]; MORF4L1 (IntAct) [PMID 20808282]; MORF4L2 (IntAct) [PMID 20808282]; MRE11 (IntAct) [PMID 20808282]; MRPS5 (BioGRID) [PMID 22939629]; MTHFD1 (HPRD) [PMID 16263121]; MYC (BioGRID) [PMID 29467282, 35013218, 36424410]; MYCN (BioGRID) [PMID 35013218].
EEF2 interacts with MYG1 (HPRD) [PMID 16263121]; MYH9 (HPRD) [PMID 16263121]; NANS (HPRD) [PMID 16263121]; NAPA (IntAct) [PMID 28877994]; NAPG (IntAct) [PMID 28877994]; NBN (BioGRID) [PMID 30179224]; NCAPD3 (IntAct) [PMID 29028794]; NCBP2 (IntAct) [PMID 32960270]; NCF1 (IntAct/BioGRID) [PMID 30833792]; NCL (BioGRID) [PMID 35831314]; NDN (IntAct/BioGRID) [PMID 32529326]; NDRG1 (IntAct/BioGRID/HPRD) [PMID 17220478]; NDUFA8 (BioGRID) [PMID 31536960]; NDUFS3 (BioGRID) [PMID 31536960]; NDUFS7 (BioGRID) [PMID 31536960]; NDUFS8 (BioGRID) [PMID 31536960]; NDUFV1 (BioGRID) [PMID 26344197]; NEDD8 (IntAct) [PMID 18274552]; NEK2 (BioGRID) [PMID 29863498]; NEK4 (IntAct/BioGRID) [PMID 25798074]; NEK7 (IntAct/BioGRID) [PMID 32707033]; NFATC2 (BioGRID) [PMID 27637333]; NFX1 (BioGRID) [PMID 31059266]; NIPSNAP1 (BioGRID) [PMID 31536960]; NLRP7 (BioGRID) [PMID 33838681].
EEF2 interacts with NME1 (IntAct/BioGRID) [PMID 31980649]; NNT (BioGRID) [PMID 31536960]; NOP56 (BioGRID) [PMID 12777385]; NOTCH2 (BioGRID) [PMID 26344197]; NPM1 (BioGRID) [PMID 23402259]; NR2C2 (BioGRID) [PMID 30463901]; NTRK1 (BioGRID) [PMID 25921289]; NUMA1 (HPRD) [PMID 16263121]; NUP62 (BioGRID) [PMID 22939629]; OCRL (IntAct) [PMID 25107275]; OGDH (BioGRID) [PMID 31536960]; OPA1 (BioGRID) [PMID 26344197]; ORC2 (IntAct) [PMID 20808282]; OTUB1 (IntAct) [PMID 26752685]; P4HA1 (BioGRID) [PMID 31536960]; PABPC1 (BioGRID) [PMID 22939629, 35831314]; PAGE4 (BioGRID) [PMID 32698014]; PAK2 (BioGRID) [PMID 22863883]; PAK4 (IntAct) [PMID 29100370]; PARK7 (IntAct/BioGRID) [PMID 29128334]; PCBP1 (BioGRID) [PMID 27684187, 35102251]; PCDH7 (BioGRID) [PMID 36762613]; PDHA1 (BioGRID) [PMID 31536960]; PDHB (BioGRID) [PMID 31536960]; PER2 (BioGRID) [PMID 35122331].
EEF2 interacts with PFAS (BioGRID) [PMID 22863883]; PFKL (BioGRID) [PMID 35831314]; PGD (BioGRID) [PMID 22863883]; PGK1 (BioGRID/HPRD) [PMID 16263121, 26344197]; PGR (IntAct) [PMID 33846359]; PHB1 (BioGRID) [PMID 27025967, 31536960]; PHB2 (BioGRID) [PMID 31536960]; PHGDH (IntAct) [PMID 28877994]; PIH1D1 (BioGRID) [PMID 28515276]; PINK1 (BioGRID) [PMID 31300519]; PKM (HPRD) [PMID 16263121]; PLEKHA4 (BioGRID) [PMID 31091453]; PLEKHA7 (IntAct) [PMID 28877994]; POLR2E (IntAct) [PMID 20371770]; POR (BioGRID) [PMID 31536960]; POU5F1 (BioGRID) [PMID 21151833]; PPA1 (BioGRID) [PMID 35831314]; PPIA (BioGRID) [PMID 25678563]; PPM1A (HPRD) [PMID 8386634]; PPME1 (BioGRID) [PMID 26499835]; PPP1R15A (IntAct) [PMID 29109149]; PPP2CA (HPRD) [PMID 8386634]; PPP2R1A (IntAct/BioGRID/HPRD) [PMID 17540176]; PPP2R1B (IntAct/BioGRID/HPRD) [PMID 17540176]; PPP6C (BioGRID) [PMID 27684187].
EEF2 interacts with PPT1 (BioGRID) [PMID 26217791]; PRC1 (BioGRID) [PMID 31586073]; PRDX3 (BioGRID) [PMID 31536960]; PRKCZ (IntAct/BioGRID) [PMID 32707033]; PRKDC (IntAct/HPRD) [PMID 16263121, 20808282]; PRKN (IntAct/BioGRID) [PMID 25959826, 32929329, 35256949, 35509820]; PRMT1 (BioGRID) [PMID 34728620]; PRNP (IntAct/BioGRID) [PMID 29791485]; PRPF8 (BioGRID) [PMID 28515276]; PSAT1 (HPRD) [PMID 16263121]; PSMA3 (BioGRID) [PMID 22079093]; PSMA7 (BioGRID) [PMID 35831314]; PSMB5 (HPRD) [PMID 16263121]; PTEN (BioGRID) [PMID 26561776]; RAB1A (BioGRID) [PMID 35831314]; RAC1 (IntAct/BioGRID) [PMID 31980649]; RACK1 (BioGRID) [PMID 35271311]; RAD23A (IntAct/BioGRID) [PMID 16712842]; RAD50 (IntAct) [PMID 20808282]; RAF1 (IntAct/BioGRID) [PMID 36244648, 37045861]; RAN (BioGRID) [PMID 35831314]; RARA (BioGRID) [PMID 23402259]; RARS1 (BioGRID) [PMID 35831314]; RBM39 (BioGRID) [PMID 28302793]; RBM4 (BioGRID) [PMID 22939629].
EEF2 interacts with RBM45 (IntAct/BioGRID) [PMID 26979993]; RBM8A (IntAct/BioGRID) [PMID 20371770, 35271311]; RBX1 (BioGRID) [PMID 30349055]; RC3H2 (BioGRID) [PMID 30209976]; RCN2 (BioGRID) [PMID 31536960]; RDX (BioGRID) [PMID 26344197]; RECQL4 (BioGRID) [PMID 29229926]; RHOT2 (BioGRID) [PMID 22939629]; RIGI (BioGRID) [PMID 32513696]; RIN3 (IntAct/BioGRID) [PMID 32552912]; RNF113A (BioGRID) [PMID 35819319]; RNF144A (BioGRID) [PMID 29212245]; RNF2 (BioGRID) [PMID 24457600]; RNF4 (BioGRID) [PMID 29180619]; RNF8 (BioGRID) [PMID 35831895]; RPL10A (BioGRID) [PMID 22939629]; RPL10L (BioGRID) [PMID 22939629]; RPL11 (BioGRID) [PMID 22939629]; RPL12 (BioGRID) [PMID 22939629]; RPL14 (BioGRID) [PMID 22939629]; RPL18 (BioGRID) [PMID 22939629]; RPL19 (BioGRID) [PMID 35271311]; RPL21 (BioGRID) [PMID 22939629]; RPL23 (BioGRID) [PMID 22939629]; RPL31 (BioGRID) [PMID 22939629].
EEF2 interacts with RPL4 (BioGRID) [PMID 22939629, 35271311]; RPL5 (BioGRID/HPRD) [PMID 16263121, 22939629]; RPL6 (BioGRID) [PMID 22939629]; RPL7 (BioGRID/HPRD) [PMID 16263121, 22939629]; RPL7A (BioGRID) [PMID 22939629]; RPLP0 (HPRD) [PMID 16263121]; RPLP0P6 (BioGRID) [PMID 22939629]; RPN1 (IntAct) [PMID 28877994]; RPRD1B (IntAct) [PMID 28877994]; RPS15A (BioGRID) [PMID 22939629]; RPS16 (BioGRID) [PMID 22939629]; RPS19 (BioGRID) [PMID 22939629]; RPS2 (BioGRID) [PMID 22939629]; RPS23 (BioGRID) [PMID 22939629]; RPS24 (BioGRID) [PMID 22939629]; RPS3A (BioGRID/HPRD) [PMID 16263121, 22939629]; RPS4X (BioGRID/HPRD) [PMID 16263121, 22939629]; RPS5 (BioGRID) [PMID 22939629]; RPS6 (BioGRID/HPRD) [PMID 16263121, 22939629]; RPS6KA1 (BioGRID) [PMID 22863883]; RPS7 (BioGRID) [PMID 22939629]; RPSA (IntAct/HPRD) [PMID 16263121, 28877994]; RRBP1 (IntAct) [PMID 28877994]; RRM1 (BioGRID) [PMID 22939629]; RRP1B (IntAct) [PMID 20926688].
EEF2 interacts with RSPH1 (IntAct) [PMID 35914814]; RSPRY1 (IntAct) [PMID 28877994]; RUFY1 (BioGRID) [PMID 36282215]; RUNX1 (IntAct) [PMID 35914814]; RUVBL1 (IntAct) [PMID 20371770, 20808282]; RUVBL2 (IntAct) [PMID 20371770, 20808282]; SAFB (IntAct) [PMID 28877994]; SAR1A (BioGRID) [PMID 35844135]; SAR1B (BioGRID) [PMID 35844135]; SDC4 (IntAct) [PMID 28877994]; SDHA (IntAct/BioGRID) [PMID 29128334]; SEC13 (IntAct) [PMID 28877994]; SEC23A (IntAct) [PMID 28877994]; SEC23B (IntAct) [PMID 28877994]; SEC24C (IntAct) [PMID 28877994]; SEC61B (BioGRID) [PMID 35271311]; SEH1L (IntAct) [PMID 28877994]; SEM1 (BioGRID) [PMID 24515614]; SEMA7A (IntAct) [PMID 28877994]; SENP3 (BioGRID) [PMID 26511642]; SEPHS1 (IntAct) [PMID 28877994]; SEPTIN2 (IntAct) [PMID 28877994]; SEPTIN7 (IntAct) [PMID 28877994]; SERF2 (HPRD) [PMID 16263121]; SERPINH1 (IntAct) [PMID 28877994].
EEF2 interacts with SET (IntAct) [PMID 28877994]; SETD1A (IntAct) [PMID 28877994]; SF1 (IntAct) [PMID 28877994]; SFPQ (IntAct) [PMID 28877994]; SGF29 (IntAct) [PMID 28877994]; SGTA (IntAct) [PMID 28877994]; SH3GL1 (IntAct) [PMID 28877994]; SH3GL3 (IntAct/BioGRID) [PMID 31980649]; SH3KBP1 (IntAct) [PMID 28877994]; SHC1 (IntAct/BioGRID) [PMID 31980649]; SHKBP1 (IntAct) [PMID 28877994]; SIPA1L3 (IntAct) [PMID 28877994]; SIRT6 (BioGRID) [PMID 24169447]; SLBP (IntAct) [PMID 28877994]; SLC25A48 (IntAct/BioGRID) [PMID 28514442]; SMG1 (IntAct/BioGRID) [PMID 20371770]; SMG8 (IntAct) [PMID 20371770]; SMG9 (IntAct) [PMID 20371770]; SMN1 (IntAct) [PMID 28877994]; SMN2 (IntAct) [PMID 28877994]; SMTN (IntAct) [PMID 28877994]; SMURF1 (BioGRID) [PMID 23184937]; SNAI1 (BioGRID) [PMID 29331416]; SNRNP70 (IntAct) [PMID 28877994]; SNW1 (IntAct) [PMID 28877994].
EEF2 interacts with SNX9 (IntAct) [PMID 28877994]; SOAT1 (IntAct/BioGRID) [PMID 29128334]; SOD1 (IntAct/BioGRID) [PMID 29128334]; SORBS1 (IntAct) [PMID 28877994]; SORBS2 (IntAct) [PMID 28877994]; SOX2 (BioGRID) [PMID 21280222, 34732716]; SPINT1 (IntAct) [PMID 28877994]; SPON1 (HPRD) [PMID 14594813]; SPRTN (BioGRID) [PMID 33567341]; SPTAN1 (IntAct/HPRD) [PMID 16263121, 28877994]; SPTBN1 (IntAct) [PMID 28877994]; SQSTM1 (IntAct/BioGRID) [PMID 28877994, 33545068]; SRC (IntAct) [PMID 28877994]; SRP19 (BioGRID) [PMID 35271311]; SRRM2 (IntAct) [PMID 28877994]; SRRT (IntAct) [PMID 28877994]; SRSF10 (BioGRID) [PMID 34316707]; SSR1 (IntAct) [PMID 28877994]; STIP1 (BioGRID) [PMID 33239621, 35831314]; STOML2 (IntAct) [PMID 28877994]; STON2 (IntAct) [PMID 28877994]; SUMO2 (BioGRID) [PMID 32786267]; SUN2 (IntAct) [PMID 22555292]; SYNCRIP (IntAct) [PMID 20808282]; TAGLN (BioGRID) [PMID 26344197].
EEF2 interacts with TAGLN2 (BioGRID) [PMID 26344197]; TARDBP (BioGRID) [PMID 20020773]; TARS1 (BioGRID) [PMID 22939629]; TCP1 (HPRD) [PMID 16263121]; TFCP2 (BioGRID) [PMID 31501420]; TGFB1 (BioGRID) [PMID 27684187]; TGOLN2 (BioGRID) [PMID 35696571]; TNF (BioGRID) [PMID 27545878]; TOMM40 (BioGRID) [PMID 26344197]; TP53 (IntAct/BioGRID/HPRD) [PMID 12891704, 22653443, 32807901]; TPM3 (HPRD) [PMID 16263121]; TRIM25 (IntAct/BioGRID) [PMID 22810585, 29117863]; TRIM31 (BioGRID) [PMID 34650049]; TRIM37 (BioGRID) [PMID 33194618]; TRIM67 (BioGRID) [PMID 36215168]; TTI1 (IntAct) [PMID 20371770]; TUBA1A (IntAct) [PMID 27291054]; TUBB (BioGRID) [PMID 26344197]; TUBB3 (IntAct) [PMID 27291054]; TUFM (BioGRID) [PMID 31536960]; TXN (BioGRID) [PMID 26344197]; TYMP (BioGRID) [PMID 22863883]; U2AF2 (BioGRID) [PMID 26641092]; UBA1 (HPRD) [PMID 16263121]; UBC (BioGRID) [PMID 27182664].
EEF2 interacts with UBE2M (BioGRID) [PMID 28581483]; UBE3C (BioGRID) [PMID 30503554]; UBL4A (BioGRID) [PMID 23246001]; UBQLN2 (BioGRID) [PMID 30442662]; UCHL5 (BioGRID) [PMID 21800051]; UFL1 (BioGRID) [PMID 32807901]; UNK (BioGRID) [PMID 25737280]; UPF1 (IntAct/BioGRID) [PMID 19417104, 20371770]; UPF2 (IntAct) [PMID 20371770]; UQCRC1 (BioGRID) [PMID 31536960]; UQCRC2 (BioGRID) [PMID 31536960]; UQCRH (BioGRID) [PMID 31536960]; USP11 (BioGRID) [PMID 33567341]; USP15 (BioGRID) [PMID 32671073]; USP18 (BioGRID) [PMID 29285303]; VCAM1 (IntAct/BioGRID) [PMID 19738201, 22623428]; VDAC1 (IntAct/BioGRID) [PMID 29128334]; VIRMA (BioGRID) [PMID 29507755]; VRK3 (BioGRID) [PMID 28927264]; WDR5 (BioGRID) [PMID 33022573]; WEE1 (IntAct/BioGRID) [PMID 25852190]; WWP2 (BioGRID) [PMID 25071155, 31048545]; XIAP (BioGRID) [PMID 36243803]; XPO1 (BioGRID/HPRD) [PMID 16263121, 22863883]; XRCC6 (BioGRID) [PMID 22939629].
EEF2 interacts with YAF2 (BioGRID) [PMID 27684187]; YAP1 (BioGRID) [PMID 27684187, 31501420]; YBX1 (BioGRID) [PMID 35831314]; YWHAQ (BioGRID) [PMID 22863883]; YWHAZ (IntAct) [PMID 15161933]; ZC3H18 (BioGRID) [PMID 29298432]; ZDHHC5 (IntAct) [PMID 31402609]; ZFP36L2 (BioGRID) [PMID 29449217]; ZMYM1 (IntAct) [PMID 25852190]; ZNF598 (BioGRID) [PMID 28685749]; ZNF746 (BioGRID) [PMID 25315684]; ZRANB1 (BioGRID) [PMID 35944360].
EEF2 is in a complex with ACTA2 (CORUM) [PMID 12777385]; ACTG2 (CORUM) [PMID 12777385]; BRIX1 (CORUM) [PMID 12777385]; DDX21 (CORUM) [PMID 12777385]; DHX9 (CORUM) [PMID 12777385]; EBNA1BP2 (CORUM) [PMID 12777385]; EEF1A1 (CORUM) [PMID 12777385]; FBL (CORUM) [PMID 12777385]; GNL3 (CORUM) [PMID 12777385]; H1-10 (CORUM) [PMID 12777385]; H1-3 (CORUM) [PMID 12777385]; H2BC14 (CORUM) [PMID 12777385]; HNRNPA1 (CORUM) [PMID 12777385]; HNRNPM (CORUM) [PMID 12777385]; HNRNPU (CORUM) [PMID 12777385]; IGF2BP1 (CORUM) [PMID 12777385]; ILF2 (CORUM) [PMID 12777385]; ILF3 (CORUM) [PMID 12777385]; LUC7L2 (CORUM) [PMID 12777385]; LYAR (CORUM) [PMID 12777385]; MYBBP1A (CORUM) [PMID 12777385]; NAP1L1 (CORUM) [PMID 12777385]; NCL (CORUM) [PMID 12777385]; NOLC1 (CORUM) [PMID 12777385]; NOP56 (CORUM) [PMID 12777385].
EEF2 is in a complex with NOP58 (CORUM) [PMID 12777385]; NPM1 (CORUM) [PMID 12777385]; PWP1 (CORUM) [PMID 12777385]; RBM28 (CORUM) [PMID 12777385]; RPL10 (CORUM) [PMID 12777385]; RPL10A (CORUM) [PMID 12777385]; RPL11 (CORUM) [PMID 12777385]; RPL12 (CORUM) [PMID 12777385]; RPL13 (CORUM) [PMID 12777385]; RPL13A (CORUM) [PMID 12777385]; RPL14 (CORUM) [PMID 12777385]; RPL15 (CORUM) [PMID 12777385]; RPL17 (CORUM) [PMID 12777385]; RPL18 (CORUM) [PMID 12777385]; RPL18A (CORUM) [PMID 12777385]; RPL19 (CORUM) [PMID 12777385]; RPL21 (CORUM) [PMID 12777385]; RPL22 (CORUM) [PMID 12777385]; RPL23 (CORUM) [PMID 12777385]; RPL23A (CORUM) [PMID 12777385]; RPL24 (CORUM) [PMID 12777385]; RPL26 (CORUM) [PMID 12777385]; RPL27 (CORUM) [PMID 12777385]; RPL27A (CORUM) [PMID 12777385]; RPL28 (CORUM) [PMID 12777385].
EEF2 is in a complex with RPL29 (CORUM) [PMID 12777385]; RPL3 (CORUM) [PMID 12777385]; RPL30 (CORUM) [PMID 12777385]; RPL31 (CORUM) [PMID 12777385]; RPL32 (CORUM) [PMID 12777385]; RPL35 (CORUM) [PMID 12777385]; RPL35A (CORUM) [PMID 12777385]; RPL36 (CORUM) [PMID 12777385]; RPL36A (CORUM) [PMID 12777385]; RPL37A (CORUM) [PMID 12777385]; RPL39 (CORUM) [PMID 12777385]; RPL4 (CORUM) [PMID 12777385]; RPL5 (CORUM) [PMID 12777385]; RPL6 (CORUM) [PMID 12777385]; RPL7 (CORUM) [PMID 12777385]; RPL7A (CORUM) [PMID 12777385]; RPL8 (CORUM) [PMID 12777385]; RPL9 (CORUM) [PMID 12777385]; RPL9P7 (CORUM) [PMID 12777385]; RPL9P8 (CORUM) [PMID 12777385]; RPLP0 (CORUM) [PMID 12777385]; RPLP1 (CORUM) [PMID 12777385]; RPLP2 (CORUM) [PMID 12777385]; RPS11 (CORUM) [PMID 12777385]; RPS12 (CORUM) [PMID 12777385].
EEF2 is in a complex with RPS13 (CORUM) [PMID 12777385]; RPS14 (CORUM) [PMID 12777385]; RPS15 (CORUM) [PMID 12777385]; RPS15A (CORUM) [PMID 12777385]; RPS16 (CORUM) [PMID 12777385]; RPS17 (CORUM) [PMID 12777385]; RPS18 (CORUM) [PMID 12777385]; RPS2 (CORUM) [PMID 12777385]; RPS23 (CORUM) [PMID 12777385]; RPS24 (CORUM) [PMID 12777385]; RPS29 (CORUM) [PMID 12777385]; RPS3A (CORUM) [PMID 12777385]; RPS6 (CORUM) [PMID 12777385]; RPS7 (CORUM) [PMID 12777385]; RPS8 (CORUM) [PMID 12777385]; RPS9 (CORUM) [PMID 12777385]; RSL1D1 (CORUM) [PMID 12777385]; SCYL2 (CORUM) [PMID 12777385]; SLC25A5 (CORUM) [PMID 12777385]; SNU13 (CORUM) [PMID 12777385]; SRP14 (CORUM) [PMID 12777385]; SRPK1 (CORUM) [PMID 12777385]; TCOF1 (CORUM) [PMID 12777385]; TOP1 (CORUM) [PMID 12777385]; TUBA1A (CORUM) [PMID 12777385].
EEF2 is in a complex with TUBB1 (CORUM) [PMID 12777385]; TUFM (CORUM) [PMID 12777385]; U2AF1 (CORUM) [PMID 12777385]; U2AF2 (CORUM) [PMID 12777385]; YBX1 (CORUM) [PMID 12777385].